Alanine/serine/cysteine transporter 2 (SLC1A5)
Therapeutic Target Database, literature-reported target

Gene: SLC1A5
Synonyms: Solute carrier family 1 member 5; Sodium-dependent neutral amino acid transporter type 2; RDRC; RDR; RD114/simian type D retrovirus receptor; Neutral amino acid transporter B(0); M7V1; Baboon M7 virus receptor; ATB(0); ASCT2
Function: Sodium-dependent amino acids transporter that has a broad substrate specificity, with a preference for zwitterionic amino acids. It accepts as substrates all neutral amino acids, including glutamine, asparagine, and branched-chain and aromatic amino acids, and excludes methylated, anionic, and cationic amino acids. Through binding of the fusogenic protein syncytin-1/ERVW-1 may mediate trophoblasts syncytialization, the spontaneous fusion of their plasma membranes, an essential process in placental development.

Drugs by highest clinical status
Investigative: p-nitrophenyl glutamyl anilide (inhibitor); benzylserine (inhibitor)
